Organism: Homo sapiens
Source: miEAA, GO Annotations indirect mature

microRNAs (482):
hsa-miR-4452, hsa-miR-218-5p, hsa-miR-4786-5p, hsa-miR-6807-5p, hsa-miR-20a-5p, hsa-miR-6797-5p, hsa-miR-125b-1-3p, hsa-miR-27b-3p, hsa-miR-106a-5p, hsa-miR-520b-3p, hsa-miR-363-3p, hsa-miR-6072, hsa-let-7d-5p, hsa-miR-5589-5p, hsa-miR-6126, hsa-miR-5700, hsa-miR-1827, hsa-miR-4311, hsa-miR-371b-5p, hsa-miR-203a-3p, hsa-miR-1252-5p, hsa-miR-4755-5p, hsa-miR-6502-3p, hsa-miR-3613-3p, hsa-miR-450b-5p,
hsa-miR-576-5p, hsa-miR-6836-5p, hsa-miR-374a-3p, hsa-miR-4700-3p, hsa-miR-6861-3p, hsa-miR-4480, hsa-miR-4533, hsa-miR-3941, hsa-miR-655-3p, hsa-miR-6509-3p, hsa-miR-6782-5p, hsa-miR-142-3p, hsa-let-7c-5p, hsa-miR-6883-3p, hsa-miR-30b-3p, hsa-miR-27a-3p, hsa-miR-509-3p, hsa-miR-526b-3p, hsa-miR-3175, hsa-miR-365a-3p, hsa-miR-1321, hsa-miR-4292, hsa-miR-6895-5p, hsa-miR-3692-5p, hsa-miR-574-3p,
hsa-miR-499b-3p, hsa-miR-4728-5p, hsa-miR-1178-5p, hsa-miR-204-3p, hsa-miR-194-5p, hsa-miR-6511a-5p, hsa-miR-101-5p, hsa-miR-671-5p, hsa-miR-30c-1-3p, hsa-miR-4644, hsa-miR-93-5p, hsa-miR-1343-5p, hsa-miR-196a-5p, hsa-miR-6881-3p, hsa-miR-1249-5p, hsa-miR-3927-5p, hsa-miR-888-5p, hsa-miR-125b-5p, hsa-miR-3612, hsa-miR-144-3p, hsa-miR-6779-5p, hsa-miR-501-5p, hsa-miR-1287-5p, hsa-miR-370-3p, hsa-miR-15b-5p,
hsa-miR-6507-5p, hsa-miR-6845-3p, hsa-miR-4524b-3p, hsa-miR-1910-5p, hsa-miR-181a-2-3p, hsa-miR-3934-5p, hsa-miR-580-5p, hsa-miR-4763-3p, hsa-miR-4701-3p, hsa-miR-4310, hsa-miR-3614-5p, hsa-miR-6891-3p, hsa-miR-139-5p, hsa-miR-6788-5p, hsa-miR-4430, hsa-miR-3910, hsa-miR-4643, hsa-miR-4668-5p, hsa-miR-885-5p, hsa-miR-320b, hsa-miR-5588-3p, hsa-miR-302d-3p, hsa-miR-4720-5p, hsa-miR-517-5p, hsa-miR-483-3p,
hsa-miR-3529-3p, hsa-miR-6893-5p, hsa-miR-369-3p, hsa-miR-151a-5p, hsa-miR-6513-5p, hsa-miR-4739, hsa-miR-6810-5p, hsa-miR-6749-3p, hsa-miR-1283, hsa-miR-6799-5p, hsa-miR-181a-5p, hsa-miR-4761-5p, hsa-miR-3675-3p, hsa-miR-3918, hsa-miR-34b-3p, hsa-miR-375-3p, hsa-miR-149-3p, hsa-miR-136-5p, hsa-miR-374a-5p, hsa-miR-6873-5p, hsa-miR-29a-3p, hsa-miR-6758-5p, hsa-miR-373-3p, hsa-miR-7977, hsa-miR-411-5p,
hsa-miR-510-3p, hsa-miR-4779, hsa-miR-26b-5p, hsa-miR-193b-3p, hsa-miR-8065, hsa-miR-455-3p, hsa-miR-6763-5p, hsa-miR-221-5p, hsa-miR-513b-3p, hsa-miR-4795-5p, hsa-miR-1276, hsa-miR-181c-5p, hsa-miR-335-5p, hsa-miR-4774-5p, hsa-miR-143-5p, hsa-miR-6857-5p, hsa-miR-4649-3p, hsa-miR-100-5p, hsa-miR-216b-5p, hsa-miR-4756-5p, hsa-miR-651-3p, hsa-miR-6772-5p, hsa-miR-7847-3p, hsa-miR-6856-5p, hsa-miR-19a-3p,
hsa-miR-6785-5p, hsa-miR-4766-3p, hsa-miR-520a-3p, hsa-miR-1914-3p, hsa-miR-3121-5p, hsa-miR-4308, hsa-miR-3160-3p, hsa-miR-3135b, hsa-miR-329-3p, hsa-miR-1256, hsa-miR-8085, hsa-miR-4646-5p, hsa-miR-20b-3p, hsa-miR-6127, hsa-miR-3616-5p, hsa-miR-609, hsa-miR-520d-3p, hsa-miR-372-3p, hsa-miR-2355-5p, hsa-miR-3622b-5p, hsa-miR-4446-5p, hsa-miR-382-3p, hsa-miR-1288-5p, hsa-miR-5693, hsa-miR-1207-5p,
hsa-miR-4490, hsa-miR-484, hsa-miR-4697-3p, hsa-miR-223-3p, hsa-miR-4731-5p, hsa-miR-6731-5p, hsa-miR-4493, hsa-miR-374b-5p, hsa-miR-559, hsa-miR-152-3p, hsa-miR-93-3p, hsa-miR-7152-5p, hsa-miR-769-5p, hsa-miR-3680-3p, hsa-miR-6515-5p, hsa-miR-383-3p, hsa-miR-198, hsa-miR-208b-5p, hsa-miR-1909-3p, hsa-miR-2110, hsa-miR-3155b, hsa-miR-1306-5p, hsa-miR-373-5p, hsa-miR-5007-5p, hsa-miR-4720-3p,
hsa-miR-549a-3p, hsa-miR-7162-3p, hsa-miR-4642, hsa-miR-195-5p, hsa-miR-4510, hsa-miR-615-3p, hsa-miR-605-3p, hsa-miR-24-3p, hsa-miR-106b-5p, hsa-miR-877-5p, hsa-miR-3913-5p, hsa-miR-6827-3p, hsa-miR-1285-3p, hsa-miR-1305, hsa-miR-151b, hsa-miR-586, hsa-miR-31-3p, hsa-miR-507, hsa-miR-371a-5p, hsa-miR-6500-3p, hsa-miR-656-5p, hsa-miR-4476, hsa-miR-6780a-5p, hsa-miR-302c-3p, hsa-miR-3074-5p,
hsa-miR-4684-5p, hsa-miR-939-5p, hsa-miR-16-1-3p, hsa-miR-3664-5p, hsa-miR-4487, hsa-miR-6754-5p, hsa-miR-3925-3p, hsa-miR-624-3p, hsa-miR-3150a-3p, hsa-miR-603, hsa-miR-361-5p, hsa-miR-3689c, hsa-let-7g-5p, hsa-miR-6860, hsa-miR-557, hsa-miR-29b-3p, hsa-miR-425-3p, hsa-miR-1281, hsa-miR-570-3p, hsa-miR-519d-3p, hsa-miR-4464, hsa-miR-124-3p, hsa-miR-6811-5p, hsa-miR-4252, hsa-miR-215-5p,
hsa-miR-582-5p, hsa-miR-6776-5p, hsa-miR-520c-3p, hsa-miR-573, hsa-let-7e-5p, hsa-miR-4504, hsa-miR-6132, hsa-miR-6876-5p, hsa-miR-6808-5p, hsa-miR-504-3p, hsa-miR-140-3p, hsa-miR-652-3p, hsa-miR-1304-3p, hsa-miR-3609, hsa-miR-1262, hsa-miR-1910-3p, hsa-miR-6794-3p, hsa-miR-3155a, hsa-miR-423-5p, hsa-miR-512-3p, hsa-miR-150-5p, hsa-miR-367-5p, hsa-miR-541-5p, hsa-miR-3185, hsa-miR-5698,
hsa-miR-3919, hsa-miR-4307, hsa-miR-4540, hsa-miR-183-3p, hsa-let-7a-5p, hsa-miR-3187-5p, hsa-miR-1236-3p, hsa-miR-6133, hsa-miR-612, hsa-miR-6758-3p, hsa-miR-221-3p, hsa-miR-4496, hsa-miR-3153, hsa-miR-4448, hsa-miR-6801-5p, hsa-miR-4276, hsa-miR-331-3p, hsa-miR-4500, hsa-miR-4478, hsa-miR-9-3p, hsa-miR-6800-3p, hsa-miR-134-5p, hsa-miR-542-3p, hsa-miR-3064-3p, hsa-miR-6739-5p,
hsa-miR-199b-5p, hsa-miR-222-3p, hsa-miR-5692c, hsa-miR-340-3p, hsa-miR-155-5p, hsa-miR-7-1-3p, hsa-miR-302b-3p, hsa-miR-4455, hsa-miR-6736-5p, hsa-miR-20b-5p, hsa-miR-1253, hsa-miR-300, hsa-miR-6511b-5p, hsa-miR-6828-5p, hsa-let-7i-5p, hsa-miR-6883-5p, hsa-miR-877-3p, hsa-miR-192-5p, hsa-miR-940, hsa-miR-6738-5p, hsa-miR-1226-3p, hsa-miR-3908, hsa-miR-3689a-3p, hsa-miR-548at-5p, hsa-miR-5197-3p,
hsa-miR-1267, hsa-let-7f-5p, hsa-miR-376a-5p, hsa-miR-4715-3p, hsa-miR-4713-5p, hsa-miR-143-3p, hsa-miR-6727-3p, hsa-miR-5692b, hsa-miR-3127-5p, hsa-miR-1273h-5p, hsa-miR-513a-5p, hsa-miR-4796-3p, hsa-miR-6838-3p, hsa-miR-7150, hsa-miR-6516-5p, hsa-miR-5588-5p, hsa-miR-374c-5p, hsa-miR-532-3p, hsa-miR-616-5p, hsa-miR-891a-3p, hsa-miR-17-5p, hsa-miR-3942-5p, hsa-miR-2467-3p, hsa-miR-2276-3p, hsa-miR-18a-3p,
hsa-miR-548az-5p, hsa-miR-8485, hsa-miR-130b-5p, hsa-miR-2115-3p, hsa-miR-381-3p, hsa-miR-365b-3p, hsa-miR-224-5p, hsa-miR-556-5p, hsa-miR-146a-5p, hsa-miR-494-3p, hsa-miR-520e-3p, hsa-miR-148b-3p, hsa-miR-2114-5p, hsa-miR-362-3p, hsa-miR-548c-3p, hsa-miR-6129, hsa-miR-4458, hsa-miR-1178-3p, hsa-miR-5787, hsa-miR-6124, hsa-miR-6130, hsa-miR-4294, hsa-miR-149-5p, hsa-miR-23b-3p, hsa-miR-15a-5p,
hsa-miR-6722-5p, hsa-miR-6722-3p, hsa-miR-101-3p, hsa-miR-6821-3p, hsa-miR-98-5p, hsa-miR-450a-2-3p, hsa-miR-610, hsa-miR-146b-5p, hsa-miR-185-5p, hsa-miR-3652, hsa-miR-5194, hsa-miR-5572, hsa-miR-142-5p, hsa-miR-4521, hsa-miR-186-5p, hsa-miR-6499-3p, hsa-miR-5587-5p, hsa-miR-3689b-3p, hsa-miR-8073, hsa-miR-320a-3p, hsa-miR-137-3p, hsa-miR-5193, hsa-miR-214-3p, hsa-miR-16-5p, hsa-miR-650,
hsa-miR-3184-5p, hsa-miR-130b-3p, hsa-miR-4736, hsa-miR-2116-3p, hsa-miR-3124-3p, hsa-miR-4257, hsa-miR-5680, hsa-miR-661, hsa-miR-665, hsa-miR-302a-3p, hsa-miR-194-3p, hsa-miR-4797-5p, hsa-miR-450a-1-3p, hsa-miR-302e, hsa-miR-660-3p, hsa-miR-6504-3p, hsa-miR-6893-3p, hsa-miR-6792-3p, hsa-miR-7-2-3p, hsa-miR-558, hsa-miR-7151-3p, hsa-miR-335-3p, hsa-miR-6791-5p, hsa-miR-4505, hsa-miR-4261,
hsa-miR-3934-3p, hsa-miR-6771-3p, hsa-miR-4703-5p, hsa-miR-4305, hsa-miR-6884-3p, hsa-miR-5581-3p, hsa-miR-30c-5p, hsa-miR-4306, hsa-miR-6079, hsa-let-7b-5p, hsa-miR-29c-3p, hsa-miR-1266-3p, hsa-miR-153-3p, hsa-miR-3686, hsa-miR-4270, hsa-miR-4639-3p, hsa-miR-5684, hsa-miR-583, hsa-miR-208a-5p, hsa-miR-4799-3p, hsa-miR-887-5p, hsa-miR-106a-3p, hsa-miR-8057, hsa-miR-3177-3p, hsa-miR-122-5p,
hsa-miR-6733-5p, hsa-miR-548n, hsa-miR-5100, hsa-miR-3065-5p, hsa-miR-25-3p, hsa-miR-4691-5p, hsa-miR-5006-3p, hsa-miR-8063, hsa-miR-183-5p, hsa-miR-148a-3p, hsa-miR-4441, hsa-miR-6760-5p, hsa-miR-6513-3p, hsa-miR-34a-5p, hsa-miR-4260, hsa-miR-5189-5p, hsa-miR-4693-3p, hsa-miR-3202, hsa-miR-30c-2-3p, hsa-miR-3665, hsa-miR-99a-5p, hsa-miR-6825-5p, hsa-miR-1-3p, hsa-miR-766-3p, hsa-miR-3929,
hsa-miR-1227-3p, hsa-miR-548ah-5p, hsa-miR-3122, hsa-miR-499a-3p, hsa-miR-548t-5p, hsa-miR-7157-5p, hsa-miR-6729-3p

microRNA set: lamellipodium assembly (GO:0030032)
